Gene list: REC1 HAEMATOPOIETIC AND LYMPHOID TISSUE
Species: Homo sapiens
Database: Enrichr library Cancer Cell Line Encyclopedia
Set type: genes highly expressed in a cancer cell line relative to other lines
Resource: https://portals.broadinstitute.org/ccle/home

Genes (259):
CYSLTR1, LIMD2, CYBB, WDR36, CD79A, FCRL5, DDN, ZNF341, CTXN3, NXPH4, HES5, CD1D, NIPSNAP3B, IL18R1, KCNJ16, GPR18, PCBP3, KDM6B, SH2D3C, CD86, ENTPD1, KLHL14, TMPRSS3, CWF19L1, LOC100507330,
SCN4A, LY86, LOC286002, CTRL, ARHGAP17, STK4, PPAN, LOC283663, LOC100130100, LOC554206, BAZ2A, NLRP11, ETNK1, SSH2, BCL2L11, HCK, LOC100505681, PPP1R17, ARHGAP25, ODAD3, P2RY10, TERF2, NOL10, FCRL4, NLRP7,
LAX1, LCN10, GRAP, PTPRC, NIBAN3, RUBCN, CD3D, BMP5, CR1, KHDRBS2, SIGLEC10, MATK, GNG8, ZBTB17, MARS1, CCL22, MIR29C, CDC42SE2, CLECL1, PDE6B, SARNP, IGLL3P, LGSN, RC3H1, STAP1,
LRRC32, CLIC6, SPIB, DNASE1L3, TCTN3, CCL4, ARHGAP9, WDFY4, ETV1, ZBTB32, CREM, CXCR5, LILRA4, LOC285972, LOC100507616, VPREB3, RAPGEF1, CXCL10, ADTRP, NIPA2, CDNF, ANKRD36BP2, SERPINB9, KBTBD8, P2RX5,
ATP6V1C2, CD69, RNF41, CC2D2B, ITPR2, VAV2, CAMP, ASPHD2, ADPRH, TSPAN11, TFEB, SMARCC2, CD48, FCMR, UBALD2, DNAJC14, MIR17HG, LOC221442, MROH8, NFKBID, CNOT2, LSAMP, WFDC21P, LOC100289187, TLR6,
RAB3GAP2, DUSP2, DENND1C, ABCB1, P2RX1, NFKB2, CD83, CARNMT1, MRPL39, SASH3, TBX21, IRF4, SHMT2, LINC00158, CHI3L2, FCRL3, CR2, CXCL9, KDM4D, PYHIN1, DDX28, SMC6, TNFRSF13B, YJU2, SIAH2,
SEPTIN1, ABCD2, RUNDC3B, IGKC, NR4A1, CCR7, SNX11, IL5RA, C12orf42, LOC284749, FGD2, GRHPR, TLR9, CD79B, RSPH1, TXLNB, LOC283887, MED26, COX4I2, INPP5J, LOC100131096, CCDC191, CD37, BANK1, TNFRSF18,
IGHM, ABCB4, BCL2A1, CDK2, SHCBP1L, CCDC62, IZUMO4, CYRIA, CHD1, LTB, PHEX, CLEC4A, PYM1, PLEK, RELB, GAPT, TLR10, LINC03040, ZNF556, NFATC1, ABHD6, KDM4B, IGHV1-46, AP3B1, MAGEB1,
IL10RA, BEND4, LY86-AS1, FYTTD1, CCDC141, GTPBP10, CNR2, PAPOLG, LAMC3, IL18RAP, NAPSB, LOC100507266, PLD4, FCRL1, TLR7, DTX1, CD19, ATF5, SP140, TATDN3, CD40, FCRL2, SALL3, SLC26A4, CD80,
SIRT6, KIF26B, RHOG, ENOX2, PRDM2, IGHV1-2, IL21R, TCP10L, EBI3, POU2F2, GPR183, GPR65, SERPINA9, PTPN22, SH3TC1, MS4A1, CD300A, EGR3, CDK5R1, RUBCNL, LOC100130856, ABCA9, ARHGAP24, SLC15A3, ZBTB49,
CD1C, ABCA6, LOC100505639, PPM1L, EGR2, ACBD4, TSPAN33, KRR1, REL
